Organism: Homo sapiens
Source: ChEA3 tissue library, endocrine glands
Content: genes co-expressed with the factor in samples of this tissue

Co-expressed genes (300):
AOX1, MINAR1, GASK1B, C7, COQ8A, NXPH1, PRKCA, DDR2, CYB561A3, PDGFD, HTR2B, C3, AVPR1A, COBLL1, NEK7, PDZRN3, GATA6, ABCA1, MAP3K5, HGF, ABHD2, APOE, MYO7A, KCNK2, SSTR5,
RORA, SLC40A1, TBC1D4, HS6ST1, LAMC3, RAPGEF4, CBLN4, EPHX1, KLF14, BABAM2, PID1, C2CD2, SLC16A9, RHOB, RUNDC3B, PHACTR2, DNER, SHISA8, FAM43B, MOXD1, STEAP4, SREBF1, EMILIN1, GNS, GPC1,
EDNRB, NDRG4, SCD5, ABCA8, NFASC, NEURL1B, NUDT4, NID1, PDGFRA, DNAI3, LY6D, ADAMTSL2, SERINC5, STAT5A, DPYSL2, JADE3, VEPH1, DDB1, DDI1, VTN, STAB1, GRID2, KLHL4, SHC3, WNK3,
CD14, ZNF444P1, AP2A1, CDCA4P4, KCNG3, PCNX1, MAN1A1, ARHGAP21, SLC35F5, ASTN1, PGM5, TCAF1P1, RNF150, SH3RF3, GTF3AP2, CSF1, SRPX, LRP1, FERMT1, GPAM, ATP2B3, PPP1R3G, GS1-115G20.2, FBLN5, ALDH7A1P2,
ATRNL1, RNF144A, MTRNR2L12, BMPR2, KCNJ5, ALAS1, TPD52L1, RGS7BP, FHL5, SLIT2, MBNL3, PLD1, RAB31, PEG10, RP11-674I16.2, CTSD, ANKS1A, PAQR5, TLR4, HIC1, CCN3, C6orf120, FOXK1, ALDH1L1, RP11-509P12.1,
C4B, HSPG2, PSAP, VEGFD, CPEB4, SLC23A2, CLUH, HSPA8P14, C11orf96, FBXO21, NTSR2, SERPINA5, TBX3, CSDC2, CEACAM16, DST, C1R, KCTD3, RBM22P3, TRIM24, GNA13, TGFBR3, CELA1, IGSF11, SLCO2B1,
ADRA2B, EPS15, PGR, KCNK3, ATP10A, PALM2AKAP2, TMEM165, MRPS36P4, ITGA1, PHLPP1, SPON1, GOLM1, MERTK, GAREM1, RDX, AKR1B1, ATR, NRCAM, SH3PXD2B, CAMK1, KLHL29, H6PD, LUM, EPHB4, NADK,
RP11-712L6.8, RANBP3L, KCNQ1, MRC1, PCDH10, ABCB1, SYBU, LPP, SLITRK4, CCN4, ZNF275, RFX7, PLXNB3, SLC6A6, LRRC8C, DHCR24, ADGRV1, CNN3, SNAP47, EGLN1, HOXB6, ACO1, ERN1, LLGL1, PLCXD3,
AGTR1, PLSCR4, ST3GAL4, ITGA8, CSF1R, ST6GALNAC5, KNDC1, ZFHX4, C1orf21, CHIC1, MTRNR2L8, MAP1B, DSE, RP11-160H12.3, RP11-641C17.3, CD163, TNXA, ZEB2, SPATA12, MINPP1, AC104651.3, GUCY1A2, IREB2, CPED1, VSIG4,
LMBR1, SEMA6A, ZNF415P1, CRISPLD2, IGSF10, SLC12A2, STAT5B, BPNT2, BCL2L13, UBE2H, RERG, RNFT1P2, ADAMTS2, CALN1, SPON2, MBNL2, KCNA4, CYP11B1, PREX1, SLC37A2, FREM1, PLEKHA5, RPS6KC1, S1PR3, RP11-3B12.4,
ARHGEF40, FBXL7, PLCB3, RGN, MYO9B, NACC2, PIK3R2, RP4-714D9.4, ARHGAP32, PTGFRN, FKBP9, PRPS2, PTGER4, AGFG2, LHFPL2, MTRNR2L1, SELENOP, GCOM1, CYP17A1, GUCD1, ABCC3, KIF26A, TTLL11, TMEM150C, CASTOR2,
PLXDC2, RPL38P3, ALKAL2, NEU3, ADAMTSL1, PANK3, DEXI, C14orf132, RP11-11M20.2, SSXP10, PTPRS, CNR1, LRRC8D, USP35, TSHZ2, HOXA10, CH25H, TRPM2, RP11-346E8.1, NLK, PDE8A, NR5A1, ANTXR2, CASD1, ASPH

Transcription factor: FOSL2 (FOS like 2, AP-1 transcription factor subunit)
